Organism: Danio rerio
Source: FishEnrichr library GO Cellular Component 2018
Set type: genes annotated to a Gene Ontology cellular component

Genes (151):
als2a, apc, arhgef10, arl3b, atp6v0d1, b9d1, b9d2, bbs1, bccip, bicdl1, brca2, brsk2a, brsk2b, ccdc28b, ccdc61, ccdc77, ccdc88aa, ccdc88b, ccdc88c, ccnb1, ccnb2, ccnb3, ccne1, ccne2, ccnf,
ccsapb, cdc14aa, cdc14ab, cdc14b, cep152, cep290, cep44, cep57l1, cep63, cep72, cep78, cep85, cep85l, cep89, cetn2, cetn3, cetn4, cfap96, ckap5, cpap, cspp1b, dcdc2b, dclre1b, dctn2, dtl,
dync1li1, dync1li2, efcab11, espl1, h2ax, haus1, hepacam2, hook1, hook2, hspb11, ift20, ift38, ift46, ift54, ift57, ift74, ift80, ift81, ippk, irag2, kat2a, kat2b, kif17, kif2a, kif2c,
kifc1, kiz, klhl22, lrrcc1, map9, mapre1a, mapre1b, mapre2, mapre3a, mapre3b, mastl, mzt2b, nde1, ndel1a, ndel1b, nedd1, nek1, nek11, nek8, npm1a, npm1b, nup50, ofd1, pcm1, plekha7a,
ppp1r42, ppp2r3c, rab11fip3, rab11fip4a, rab11fip4b, ranbp1, ranbp3a, ranbp3b, rilpl1, rilpl2, rtraf, sass6, saxo6, sdccag8, si:ch1073-266p11, si:ch1073-365p7, si:ch1073-55a19, si:ch211-153a8, si:ch211-165e15, si:ch211-195o20, si:ch211-217i17, si:ch211-255p10, si:ch211-285c6, si:dkey-15d12, si:dkey-16p21,
si:dkey-185e18, sirt2, smtna, smtnb, smtnl1, snx10a, specc1, specc1la, specc1lb, sptbn5, ssx2ipa, stil, tapt1b, tbc1d31, tcp10, tubg1, tubgcp2, tubgcp3, tubgcp4, tubgcp5, ubr4, unc119a1, unc119b, usp20, usp33,
wrn

Gene set: microtubule organizing center (GO:0005815)
